# cellular senescence

Organism: Rattus norvegicus
Source: Gene Ontology annotations
Aspect: biological process
Evidence codes: IBA biological aspect of ancestor; IEA electronic annotation; IEP expression pattern; IMP mutant phenotype; ISO sequence orthology; ISS sequence or structural similarity

A cell aging process stimulated in response to cellular stress, whereby normal cells lose the ability to divide through irreversible cell cycle arrest.

Genes annotated directly (38):
- H2ac10 (H2A clustered histone 10): involved in, IEP PMID:19946210
- Top2b (DNA topoisomerase II beta): involved in, IEP PMID:20708677
- H2ac12 (H2A clustered histone 12): involved in, IEP PMID:19946210
- Hist1h2al1 (histone cluster 1 H2A family like 1): involved in, IEP PMID:19946210
- Hist1h2ac (histone cluster 1 H2A family member C): involved in, IEP PMID:19946210
- Cdkn1a (cyclin-dependent kinase inhibitor 1A): acts upstream of, ISO | acts upstream of or within, ISO | involved in, IEA; ISO
- H2ac18 (H2A clustered histone 18): involved in, IEP PMID:19946210
- Hist1h2ai (histone cluster 1, H2ai): involved in, IEP PMID:19946210
- Hist1h2af (histone cluster 1 H2A family member F): involved in, IEP PMID:19946210
- Cited2 (Cbp/p300 interacting transactivator with ED-rich tail 2): involved in, IEP PMID:20569237
- Prkcd (protein kinase C, delta): involved in, ISO
- Tbx2 (T-box transcription factor 2): acts upstream of or within, ISO | involved in, IEA; ISO
- Hras (HRas proto-oncogene, GTPase): acts upstream of or within, ISO | involved in, IEP PMID:17706954; IBA; ISO
- Cdkn2a (cyclin-dependent kinase inhibitor 2A): acts upstream of or within, ISO | involved in, ISO
- Wrn (WRN RecQ like helicase): involved in, ISO
- H2ac21 (H2A clustered histone 21): involved in, IEP PMID:19946210
- Tbx3 (T-box transcription factor 3): acts upstream of or within, ISO | involved in, ISS; IEA; ISO
- H2ac23 (H2A clustered histone 23): involved in, IEP PMID:19946210
- H2ac20 (H2A clustered histone 20): involved in, IEP PMID:19946210
- Hist2h2aa2 (histone cluster 2 H2A family member A2): involved in, IEP PMID:19946210
- Hrasl1 (HRas proto-oncogene, GTPase like 1): involved in, IBA
- H2aj (H2A.J histone): involved in, IEP PMID:19946210
- H2ac25 (H2A clustered histone 25): involved in, IEP PMID:19946210
- Hist1h2an (histone cluster 1, H2an): involved in, IEP PMID:19946210
- Ecrg4 (ECRG4 augurin precursor): acts upstream of or within, ISO | involved in, IBA
- hist1h2ail2 (histone cluster 1, H2ai-like2): involved in, IEP PMID:19946210
- LOC100910554 (histone H2A type 1-like): involved in, IEP PMID:19946210
- Icam1 (intercellular adhesion molecule 1): involved in, IEP PMID:20421514
- Igf1r (insulin-like growth factor 1 receptor): involved in, IEP PMID:19862643
- H2ac4 (H2A clustered histone 4): involved in, IEP PMID:19946210
- Cdkn2b (cyclin-dependent kinase inhibitor 2B): acts upstream of, ISO
- Smc5 (structural maintenance of chromosomes 5): involved in, ISO
- Hist1h2ah (histone cluster 1 H2A family member H): involved in, IEP PMID:19946210
- H2ax (H2A.X variant histone): involved in, IEP PMID:19946210
- Cav1 (caveolin 1): involved in, IMP PMID:23941874
- Kat6a (lysine acetyltransferase 6A): involved in, ISS; IEA; ISO
- Lmna (lamin A/C): acts upstream of or within positive effect, ISS; ISO | involved in, IEP PMID:20362703
- H2ac1 (H2A clustered histone 1): involved in, IEP PMID:19946210

Genes annotated directly: acts upstream of or within, ISO (20):
Brca2 Comp Dnaja3 Fbxo4 Gins3 Htt Mif Mirlet7d Mirlet7f-1 Mirlet7f-1os Mirlet7f2 Mirlet7g Mnt Ndufs6 Nup62 Prelp Prmt6 Slc39a13 Tp63 Zmiz1

Genes annotated directly: involved in, ISS; ISO (5):
Id2, Opa1, Nsmce2, Tp53, Npm1

Genes annotated directly: involved in, IEA; ISO (5):
Srf, Map2k1, Pml, Smc6, Calr

Further genes annotated to more specific terms (9):
Sirt1, Wnt16, Hmga2, Mapk14, Bmal1, Spi1, Hmga1, Mapkapk5, Pla2r1

Identifier: GO:0090398
Parent terms: is a cellular process; part of cellular response to stress
Child terms with annotated genes: stress-induced premature senescence (7); oncogene-induced cell senescence (7)
